# ROGDI

Organism: Homo sapiens
Source: miEAA, miRTarBase mature

microRNAs (3):
- hsa-miR-127-5p
- hsa-miR-16-5p
- hsa-miR-26b-5p
